# neurofibromatosis-Noonan syndrome

Organism: Homo sapiens
Source: GenCC gene-disease validity submissions

Genes (2):
- MAP2K2 (mitogen-activated protein kinase kinase 2): supportive (autosomal dominant, Orphanet) PMID:24311457
- NF1 (neurofibromin 1): strong (autosomal dominant, Genomics England PanelApp) PMID:12707950 PMID:16380919; supportive (autosomal dominant, Orphanet) PMID:22847776

Identifier: MONDO:0011035
